Epithelial cell, Pancreatic islet
Mus musculus, CellMarker 2.0

Cell Ontology: CL:0000066
Papers: Purification of pancreatic endocrine subsets reveals increased iron metabolism in beta cells. Molecular metabolism 2020 (PMID 32763423) | Dysregulation of the Pdx1/Ovol2/Zeb5 axis in dedifferentiated β-cells triggers the induction of genes associated with epithelial–mesenchymal transition in diabetes. Molecular metabolism 2021 (PMID 33989778)
Tissue: Pancreatic islet
Condition: normal

Marker genes (9):
- Cldn4 (claudin 4): review (PMID 33989778)
- Prom1 (prominin 1): reported as CD133; experiment (PMID 32763423)
- Cd24a (CD24a antigen): experiment (PMID 32763423)
- Itga6 (integrin alpha 6): experiment (PMID 32763423)
- Ovol2 (ovo like zinc finger 2): review (PMID 33989778)
- Tjp2 (tight junction protein 2): review (PMID 33989778)
- Tfrc (transferrin receptor): reported as CD71; experiment (PMID 32763423)
- Ehf (ets homologous factor): review (PMID 33989778)
- Cldn3 (claudin 3): review (PMID 33989778)
